MBD1 (methyl-CpG binding domain protein 1)
Homo sapiens, ChEA3 tissue library, breast

Content: genes co-expressed with the factor in samples of this tissue

Co-expressed genes (300):
RTKN, EFNB1, IL4R, PLCH2, SLC12A4, THSD1, LAMB3, ITGB4, BMP1, SIRPA, COL17A1, CCDC8, DGKA, MRC2, TINAGL1, MINK1, NCLN, MMP28, TMEM256-PLSCR3, TMBIM1, GALNT18, ADAMTSL4, COL7A1, LIMA1, DUSP7,
EOGT, STAT6, NOTCH1, MICALL1, MGAT1, GJB5, SLC2A9, DUOX1, DSC3, CALML3, CLSTN1, HAS3, COL16A1, TRIM29, KLHL21, BNC1, KRT6A, KRT14, KDSR, SERPINB5, C22orf23, GPR153, MAPKBP1, IRF6, HTRA1,
FAT2, SH3PXD2A, SLC39A13, KRT16, SERINC2, SDC1, KRT5, SERPINB8, HEPH, PCDHGC3, LTBP2, LIMK2, DKK3, RAET1G, KRT17, KRT6B, IGFL3, CDH3, KIAA0930, PNLIPRP3, MLLT1, AREG, COL4A6, FGF11, CNOT12,
SLC6A15, MAP4, DSG3, CDH13, FURIN, MOGS, TMEM79, TP63, SH3TC1, NTM, NIPAL4, TENM2, GPC1, RNASE7, CHPF2, DGCR2, ARSI, ITGA6, ARHGEF4, LAMA3, KCTD11, CLCA2, SEMA3F, SOX15, ATP10D,
TSLP, CERS3, PKP1, SLC35F3, MICAL2, PORCN, LAMC2, AGTRAP, C1orf116, CCNA1, FLRT3, RAB7B, IGSF8, FN1, SEMA4B, LRRC8A, HTR7, JAG1, CNTN3, C1orf74, TUBB6, NECTIN1, MAP3K6, CARD18, SFN,
DENND2B, EXT2, LGALS7, CPA4, SPHK1, MOB3B, GAS6, KRT75, C1QTNF12, MARVELD1, GJB2, FZD8, TNS4, FST, EDNRA, LPCAT2, PPP1R13L, SNX33, SLC6A11, ITGA3, SPINK6, BMP2, ACTN1, JAG2, ZBED2,
PLEKHM2, APP, ACADVL, ATOSB, CD151, CLCA4, FERMT1, PPP2R5B, SLC20A2, RAB38, FBLIM1, IRX4, CHST3, PTPN23, PALLD, MMP10, HYAL2, PCBP4, UCN2, FLYWCH1, NISCH, CTSV, ZFYVE27, PHRF1, PPP1R14C,
KLF13, CYP26B1, GNAL, KRT6C, DSE, ZNF503, SLC38A5, ZYX, GPR87, PXN, B3GNT8, PCDHGA12, SNAI2, ALS2CL, SLC2A1, RASSF9, SMTN, FAP, ABCB8, TPST1, PLD2, KRABD3, CTIF, KANK4, LZTR1,
FHIP2B, DNAJB2, TOLLIP, CARD10, DCBLD1, CDHR1, CWH43, LRAT, CEP170B, CSNK1E, TNFAIP1, TMEM63B, PLEKHG3, NSG1, SCAP, SH3BP1, FBXO2, FSTL3, SRC, ARRDC4, TICAM1, TNFRSF10D, IPO13, FKBP9, FHOD3,
ERF, DAB2IP, LAMA1, NRG1, IFFO2, MCC, EVC, CTSC, DST, PLEKHM1, SLC16A1, FMNL2, PERP, GAST, CBLC, ARSA, IVL, RASSF10, IL36R, NDEL1, PLA2G4A, CAMTA2, MYO1E, MMP14, CALD1,
NDST1, PI4K2A, TJAP1, SH3GL1, PTGS2, RASSF6, DLGAP4, BET1L, PTDSS2, CES2, PDLIM7, PAM, TMEM259, PKP3, CD109, INPP5D, RAPGEF3, GJA1, CD81, NOL6, AGAP3, TSHZ3, GLIPR1, MYL7, ELL2,
GJA5, RAB11FIP5, PCDHGB7, PRPF40B, LUZP1, PLCD1, PTGFRN, EFNB2, SHC1, RTTN, SPRR1B, LPAR3, IFNK, PRNP, FRMD8, ARAP1, PLEC, MCAM, ANXA8L1, NBL1, MARK4, PLXNB1, GALNT2, NLRP3P1, SH2D5
